Transcription factor: Bhlhe40 (basic helix-loop-helix family, member e40)
Organism: Mus musculus
Source: TFLink, small- and large-scale evidence (part 1 of 4)

Targets (11352):
1110004F10Rik, 1500011B03Rik, 1600014C23Rik, 1700003F12Rik, 1700010I14Rik, 1700020N01Rik, 1700056E22Rik, 1700064H15Rik, 1700102P08Rik, 1700109H08Rik, 1700113H08Rik, 1810010H24Rik, 1810024B03Rik, 1810049J17Rik, 1810062G17Rik, 2010109A12Rik, 2010315B03Rik, 2210016L21Rik, 2210418O10Rik, 2310009B15Rik, 2310022A10Rik, 2310033P09Rik, 2310057M21Rik, 2310061I04Rik, 2410002F23Rik,
2610021A01Rik, 2610028H24Rik, 2700049A03Rik, 2810021J22Rik, 3110001I22Rik, 3110021N24Rik, 3110070M22Rik, 3110082J24Rik, 4833439L19Rik, 4921504E06Rik, 4930402K13Rik, 4930404H24Rik, 4930408O17Rik, 4930447C04Rik, 4930455H04Rik, 4930469K13Rik, 4930507D05Rik, 4930519G04Rik, 4930519P11Rik, 4930522L14Rik, 4930524J08Rik, 4930535I16Rik, 4930553M12Rik, 4930555F03Rik, 4930558K02Rik,
4930579F01Rik, 4931422A03Rik, 4933406P04Rik, 4933424G06Rik, 4933427D06Rik, 4933430I17Rik, 5330417H12Rik, 6030498E09Rik, 6430548M08Rik, 6430550D23Rik, 8030441M13Rik, 9130230L23Rik, 9330161L09Rik, 9430069I07Rik, 9530068E07Rik, 9830107B12Rik, 9930022D16Rik, A030005K14Rik, A130051J06Rik, A130057D12Rik, A230052G05Rik, A330017A19Rik, A3galt2, A530084C06Rik, A630001G21Rik,
A730015C16Rik, A730061H03Rik, A930002H24Rik, A930003A15Rik, A930004D18Rik, A930009A15Rik, AA474408, Aaas, Aacs, Aadacl2fm1, Aadacl2fm2, Aadacl2fm3, Aagab, Aak1, Aamdc, Aamp, Aanat, Aars1, Aarsd1, Aasdh, Aasdhppt, Aass, Aatf, Aatk, Abat,
Abca1, Abca17, Abca2, Abca3, Abca4, Abca5, Abca6, Abca8b, Abcb10, Abcb1a, Abcb1b, Abcb4, Abcb6, Abcb7, Abcb8, Abcb9, Abcc1, Abcc10, Abcc3, Abcc4, Abcc5, Abcc6, Abcd3, Abcd4, Abce1,
Abcf1, Abcf2, Abcf3, Abcg1, Abcg2, Abcg4, Abcg5, Abhd10, Abhd11, Abhd12, Abhd14a, Abhd14b, Abhd15, Abhd16a, Abhd16b, Abhd17a, Abhd17b, Abhd17c, Abhd18, Abhd2, Abhd4, Abhd5, Abhd6, Abi1, Abi2,
Abi3, Abitram, Abl1, Abl2, Ablim1, Ablim2, Ablim3, Abo, Abr, Abra, Abraxas1, Abtb1, Abtb3, Acaa1a, Acaa2, Acaca, Acacb, Acad10, Acad11, Acad12, Acad8, Acad9, Acadl, Acadm, Acads,
Acadsb, Acadvl, Acap1, Acap2, Acap3, Acat2, Acbd3, Acbd4, Acbd5, Acbd6, Acbd7, Accs, Accsl, Acd, Acer2, Acer3, Ache, Acin1, Ackr2, Ackr3, Ackr4, Ackr5, Acly, Aco1, Aco2,
Acot11, Acot13, Acot2, Acot5, Acot7, Acot8, Acox1, Acox3, Acoxl, Acp2, Acp5, Acp6, Acrbp, Acsbg1, Acsf2, Acsf3, Acsl1, Acsl3, Acsl4, Acsl6, Acss2, Actb, Actbl2, Acte1, Actg1,
Actl6a, Actn1, Actn2, Actn3, Actn4, Actr10, Actr1a, Actr1b, Actr2, Actr3, Actr3b, Actr5, Actr6, Actrt2, Actrt3, Acvr1, Acvr1b, Acvr1c, Acvr2a, Acvrl1, Acy1, Acyp1, Acyp2, Adam10, Adam11,
Adam12, Adam15, Adam19, Adam2, Adam22, Adam33, Adam34, Adam5, Adam8, Adam9, Adamts10, Adamts17, Adamts2, Adamts20, Adamts3, Adamts6, Adamts7, Adamts9, Adamtsl2, Adamtsl4, Adamtsl5, Adap1, Adar, Adarb1, Adarb2,
Adat2, Adat3, Adck1, Adck2, Adck5, Adcy10, Adcy3, Adcy7, Adcy9, Add1, Add2, Add3, Adgb, Adgra2, Adgra3, Adgrb2, Adgre4, Adgre5, Adgrg1, Adgrg2, Adgrg5, Adgrl1, Adgrl2, Adgrl3, Adgrl4,
Adh1, Adh5, Adh6b, Adh7, Adhfe1, Adi1, Adipor1, Adipor2, Adk, Adm, Adnp, Adnp2, Ado, Adora3, Adpgk, Adprh, Adprhl1, Adprs, Adrb1, Adrb2, Adrm1, Adsl, Adss1, Adss2, Aebp1,
Aebp2, Aen, AF366264, Afap1l2, Afdn, Aff1, Aff4, Afg1l, Afg2a, Afg3l1, Afg3l2, Afmid, Aftph, Agap3, Agbl1, Agbl2, Agbl3, Agbl5, Agfg1, Agfg2, Aggf1, Agk, Ago1, Ago2, Ago3,
Ago4, Agpat1, Agpat2, Agpat3, Agpat4, Agpat5, Agps, Agrn, Agrp, Agtpbp1, Agtrap, Ahctf1, Ahcyl1, Ahcyl2, Ahdc1, Ahi1, Ahrr, Ahsa1, Ahsa2, AI182371, AI606181, AI854703, AI987944, Aida, Aif1,
Aif1l, Aifm1, Aifm2, Aifm3, Aig1, Aim2, Aimp1, Aimp2, Aip, Aire, Airim, Ajm1, Ak1, Ak2, Ak4, Ak5, Ak6, Ak7, Ak8, Akap1, Akap10, Akap11, Akap12, Akap13, Akap17b,
Akap7, Akap8, Akap9, Akip1, Akirin1, Akirin2, Akr1a1, Akr1b1, Akr1b7, Akr1b8, Akr1c14, Akr1c19, Akr1cl, Akr1d1, Akt1, Akt1s1, Akt2, Akt3, Alas1, Aldh16a1, Aldh18a1, Aldh1a3, Aldh1b1, Aldh1l2, Aldh2,
Aldh3a2, Aldh3b1, Aldh4a1, Aldh5a1, Aldh6a1, Aldh9a1, Aldoa, Aldoart2, Aldob, Alg1, Alg10, Alg11, Alg13, Alg2, Alg3, Alg6, Alg8, Alg9, Alk, Alkbh4, Alkbh5, Alkbh6, Alkbh7, Alox5, Aloxe3,
Alpi, Alpk1, Alpk2, Alpl, Als2, Als2cl, Alx3, Alyref, Alyref2, Ambra1, Amd1, Amdhd1, Amdhd2, Amer3, Amfr, Amigo1, Amigo2, Amigo3, Ammecr1l, Amotl1, Amotl2, Ampd1, Ampd2, Amph, Amy1,
Amz1, Amz2, Anapc1, Anapc10, Anapc11, Anapc13, Anapc15, Anapc16, Anapc2, Anapc5, Anapc7, Ang, Angel2, Angpt1, Angpt2, Ank2, Ank3, Ankfn1, Ankfy1, Ankhd1, Ankib1, Ankk1, Ankle1, Ankmy1, Ankmy2,
Ankra2, Ankrd10, Ankrd12, Ankrd13a, Ankrd13c, Ankrd13d, Ankrd16, Ankrd17, Ankrd22, Ankrd24, Ankrd26, Ankrd27, Ankrd28, Ankrd29, Ankrd33, Ankrd33b, Ankrd34c, Ankrd37, Ankrd39, Ankrd40, Ankrd42, Ankrd44, Ankrd48, Ankrd50, Ankrd54,
Ankrd55, Ankrd6, Ankrd60, Ankrd65, Ankrd9, Anks1, Anks3, Anln, Ano1, Ano2, Ano6, Ano7, Ano8, Anp32a, Anp32b, Anp32e, Antxr2, Anxa11, Anxa2, Anxa3, Anxa4, Anxa6, Anxa7, Aoc1l1, Aopep,
Aox4, Ap1ar, Ap1b1, Ap1g1, Ap1g2, Ap1m1, Ap1s2, Ap1s3, Ap2a1, Ap2a2, Ap2b1, Ap2m1, Ap3b1, Ap3m1, Ap3m2, Ap3s1, Ap3s2, Ap4b1, Ap4e1, Ap5b1, Ap5m1, Ap5s1, Ap5z1, Apaf1, Apba1,
Apba2, Apba3, Apbb1, Apbb1ip, Apbb2, Apbb3, Apc, Apc2, Apeh, Apela, Apex1, Aph1a, Aph1c, Api5, Apip, Aplf, Aplnr, Aplp1, Aplp2, Apmap, Apob, Apobec1, Apobec3, Apobr, Apoc2,
Apod, Apoe, Apol7e, Apold1, Apoo, App, Appbp2, Appl1, Appl2, Aqp12, Aqp2, Aqp8, Aqp9, Arap1, Arap2, Arap3, Arb2a, Arcn1, Arel1, Arf1, Arf3, Arf4, Arf6, Arfgap1, Arfgap2,
Arfgap3, Arfgef2, Arfgef3, Arfip1, Arfip2, Arfrp1, Arg1, Arg2, Arglu1, Arhgap1, Arhgap10, Arhgap11a, Arhgap12, Arhgap15, Arhgap20, Arhgap21, Arhgap22, Arhgap23, Arhgap24, Arhgap26, Arhgap27, Arhgap28, Arhgap29, Arhgap30, Arhgap31,
Arhgap33, Arhgap35, Arhgap39, Arhgap4, Arhgap44, Arhgap45, Arhgdia, Arhgdib, Arhgdig, Arhgef1, Arhgef10, Arhgef10l, Arhgef12, Arhgef16, Arhgef17, Arhgef19, Arhgef2, Arhgef39, Arhgef40, Arhgef5, Arhgef6, Arid1a, Arid1b, Arid2, Arid3a,
Arid3b, Arid4a, Arid4b, Arid5a, Arid5b, Arih1, Arih2, Ark2c, Ark2n, Arl1, Arl10, Arl11, Arl13b, Arl14ep, Arl15, Arl16, Arl2, Arl2bp, Arl3, Arl4a, Arl4c, Arl4d, Arl5b, Arl6, Arl6ip1,
Arl6ip4, Arl6ip5, Arl6ip6, Arl8a, Arl8b, Arl9, Armc1, Armc10, Armc2, Armc6, Armc7, Armc8, Armc9, Armcx1, Armcx3, Armcx4, Armcx5, Armcx6, Arnt, Arnt2, Arpc1a, Arpc1b, Arpc2, Arpc3, Arpc4,
Arpc5, Arpc5l, Arpp19, Arpp21, Arrb1, Arrb2, Arrdc1, Arrdc3, Arrdc4, Arsa, Arsg, Arsk, Art2b, Art3, Art4, Art5, Arv1, Arvcf, Arx, Asah1, Asah2, Asap1, Asap2, Asb1, Asb13,
Asb16, Asb2, Asb6, Asb7, Asb8, Ascc1, Ascc3, Ascl4, Ascl5, Asf1a, Asf1b, Asgr2, Ash1l, Ash2l, Asic1, Asic2, Asic3, Asic4, Asl, Asns, Asnsd1, Asph, Asphd1, Asphd2, Aspscr1,
Asrgl1, Ass1, Aste1, Astl, Asxl1, Asxl2, Asxl3, Atad1, Atad2, Atad3a, Atad5, Atat1, Atf1, Atf2, Atf3, Atf5, Atf6, Atf7, Atf7ip, Atg10, Atg12, Atg13, Atg14, Atg16l1, Atg16l2,
Atg2a, Atg2b, Atg3, Atg4a, Atg4b, Atg4c, Atg4d, Atg5, Atg5lrt, Atg7, Atg9b, Atic, Atl1, Atl2, Atl3, Atm, Atmin, Atoh7, Atoh8, Atosa, Atosb, Atp10d, Atp11a, Atp11b, Atp11c,
Atp12a, Atp13a2, Atp13a3, Atp1a1, Atp1a2, Atp1a3, Atp1a4, Atp1b1, Atp1b2, Atp1b3, Atp23, Atp2a1, Atp2a2, Atp2a3, Atp2b1, Atp2b2, Atp2b4, Atp2c1, Atp4a, Atp5f1a, Atp5f1b, Atp5f1c, Atp5f1d, Atp5f1e, Atp5if1,
Atp5mc1, Atp5mc2, Atp5mc3, Atp5mj, Atp5mk, Atp5pb, Atp5pd, Atp5pf, Atp5po, Atp6ap1, Atp6ap2, Atp6v0a1, Atp6v0a2, Atp6v0a4, Atp6v0b, Atp6v0c, Atp6v0d1, Atp6v0e, Atp6v1a, Atp6v1b2, Atp6v1c1, Atp6v1d, Atp6v1e1, Atp6v1f, Atp6v1g1,
Atp6v1g2, Atp6v1h, Atp7a, Atp7b, Atp8a1, Atp8a2, Atp8b1, Atp8b2, Atp8b4, Atp9a, Atp9b, Atpaf1, Atpaf2, Atpsckmt, Atr, Atraid, Atrip, Atrn, Atrnl1, Atrx, Atxn1, Atxn10, Atxn1l, Atxn2, Atxn2l,
Atxn3, Atxn7l1, Atxn7l2, Atxn7l3, AU040320, AU041133, Auh, Aup1, Aurka, Aurkaip1, Aurkb, Auts2, Aven, Avil, Avl9, Avpi1, AW554918, Axdnd1, Axin1, Axin2, Axl, Azi2, Azin1, Azin2, B130006D01Rik,
B230104I21Rik, B230217C12Rik, B230307C23Rik, B2m, B3galnt2, B3galt5, B3galt6, B3galt9, B3gat3, B3glct, B3gnt2, B3gnt5, B3gnt7, B3gnt9, B430218F22Rik, B430305J03Rik, B4galnt1, B4galnt3, B4galnt4, B4galt1, B4galt2, B4galt3, B4galt4, B4galt5, B4galt7,
B4gat1, B630019K06Rik, B930094E09Rik, B9d1, Babam1, Babam2, Bacc1, Bace1, Bace2, Bach1, Bach2, Bad, Bag2, Bag4, Bag5, Bag6, Bahcc1, Bahd1, Baiap2, Baiap2l1, Baiap2l2, Bak1, Banf1, Bank1, Banp,
Bap1, Barhl1, Barhl2, Basp1, Batf, Batf2, Batf3, Bax, Baz1a, Baz1b, Baz2a, Baz2b, Bbc3, Bbip1, Bbof1, Bbs1, Bbs10, Bbs4, Bbs7, Bbx, BC024978, BC025920, BC029722, BC034090, BC035044,
BC048507, BC049762, BC106179, Bcam, Bcan, Bcap29, Bcar3, Bcas1, Bcas2, Bcas3, Bcat2, Bccip, Bcdin3d, Bckdha, Bckdhb, Bckdk, Bcl10, Bcl11a, Bcl11b, Bcl2, Bcl2a1a, Bcl2a1b, Bcl2a1d, Bcl2l1, Bcl2l11,
Bcl2l12, Bcl2l13, Bcl2l14, Bcl2l15, Bcl3, Bcl6, Bcl7b, Bcl7c, Bcl9, Bcl9l, Bclaf1, Bco1, Bcor, Bcorl1, Bcr, Bcs1l, Bdh1, Bdh2, Bdnf, Bdp1, Becn1, Begain, Bend3, Bend4, Bend5,
Bend6, Bend7, Bet1l, Bex3, Bfar, Bfsp1, Bfsp2, Bhlha15, Bhlhb9, Bhlhe40, Bhlhe41, Bicd1, Bicdl1, Bid, Bin1, Bin2, Bin3, Birc2, Birc3, Birc5, Birc6, Bivm, Blcap, Blk, Blm,
Blmh, Blnk, Bloc1s1, Bloc1s2, Bloc1s3, Bloc1s4, Bloc1s5, Bltp1, Bltp3a, Blvra, Bmal2, Bmf, Bmi1, Bmp1, Bmp2k, Bmp3, Bmp7, Bmpr1a, Bmpr2, Bms1, Bmyc, Bnc2, Bnip1, Bnip2, Bnip3,
Bnip3l, Bod1, Bod1l, Bok, Bola1, Bola2, Bola3, Boll, Bop1, Bora, Borcs5, Borcs7, Borcs8, Bpgm, Bpi, Bpifa3, Bpnt1, Bpnt2, Bptf, Braf, Brap, Brat1, Brca1, Brca2, Brcc3,
Brd10, Brd2, Brd3, Brd4, Brd7, Brd8, Brd9, Brf1, Bri3bp, Brinp2, Brip1, Brix1, Brk1, Brme1, Brms1, Brox, Brpf1, Brpf3, Brsk1, Brsk2, Brwd1, Brwd3, Bscl2, Bsg, Bsn,
Bst2, Btaf1, Btbd1, Btbd19, Btbd2, Btbd3, Btbd6, Btbd7, Btbd8, Btd, Btf3, Btf3l4, Btg1, Btg2, Btg3, Btk, Btla, Btn2a2, Btnl10, Btnl9, Bub1, Bub1b, Bud31, Bzw2, C030005K15Rik,
C1d, C1galt1, C1galt1c1, C1qa, C1qb, C1qbp, C1ql1, C1ql4, C1qtnf12, C1qtnf2, C1qtnf3, C1qtnf6, C1rl, C1s1, C2, C2cd2, C2cd3, C2cd5, C3, C4bp, C730034F03Rik, C8a, C8b, C8g, Ca1,
Ca11, Ca12, Ca13, Ca14, Ca4, Ca5a, Ca5b, Ca6, Ca7, Ca8, Ca9, Caap1, Cab39, Cab39l, Cabcoco1, Cabin1, Cabp1, Cabp5, Cacfd1, Cachd1, Cacna1a, Cacna1b, Cacna1c, Cacna1d, Cacna1e,
Cacna1g, Cacna1h, Cacna1s, Cacna2d2, Cacna2d3, Cacna2d4, Cacnb1, Cacnb3, Cacnb4, Cacng3, Cacng8, Cactin, Cacul1, Cacybp, Cad, Cadm4, Cadps2, Cage1, Calcb, Calcoco1, Calcrl, Cald1, Calhm5, Calm1, Calm2,
Calm3, Calml4, Caln1, Calr, Calr3, Calu, Caly, Camk1, Camk1d, Camk2a, Camk2b, Camk2d, Camk2g, Camk2n2, Camk4, Camkk1, Camkk2, Camkmt, Camkv, Caml, Camsap1, Camsap2, Camta1, Cand1, Cant1,
Canx, Cap1, Cap2, Capn1, Capn10, Capn12, Capn15, Capn2, Capn3, Capn5, Capn7, Capn9, Capns1, Caprin1, Caprin2, Capza1, Capza2, Capzb, Card10, Card14, Card19, Card6, Carf, Carinh, Carm1,
Carmil1, Carmil3, Carnmt1, Casc3, Casd1, Cask, Caskin1, Caskin2, Casp1, Casp16, Casp2, Casp3, Casp4, Casp6, Casp7, Casp8, Casp8ap2, Casq2, Cast, Castor2, Casz1, Cat, Catsper2, Catsperg1, Catsperz,
Cav3, Cavin1, Cbarp, Cbfa2t2, Cbfa2t3, Cbfb, Cbl, Cblc, Cbll1, Cbln1, Cbln3, Cbr3, Cbr4, Cbs, Cbx1, Cbx2, Cbx4, Cbx5, Cbx6, Cbx7, Cbx8, Cby1, Cc2d1a, Cc2d1b, Ccar1,
Ccbe1, Ccdc102a, Ccdc107, Ccdc112, Ccdc116, Ccdc12, Ccdc122, Ccdc124, Ccdc125, Ccdc126, Ccdc127, Ccdc13, Ccdc134, Ccdc137, Ccdc138, Ccdc14, Ccdc141, Ccdc146, Ccdc148, Ccdc15, Ccdc157, Ccdc158, Ccdc159, Ccdc162, Ccdc163,
Ccdc167, Ccdc171, Ccdc174, Ccdc179, Ccdc18, Ccdc180, Ccdc184, Ccdc186, Ccdc191, Ccdc192, Ccdc200, Ccdc25, Ccdc28a, Ccdc28b, Ccdc30, Ccdc32, Ccdc33, Ccdc34, Ccdc38, Ccdc39, Ccdc40, Ccdc43, Ccdc47, Ccdc50, Ccdc51,
Ccdc57, Ccdc59, Ccdc6, Ccdc61, Ccdc62, Ccdc63, Ccdc66, Ccdc69, Ccdc71, Ccdc73, Ccdc74a, Ccdc77, Ccdc8, Ccdc80, Ccdc85b, Ccdc85c, Ccdc86, Ccdc87, Ccdc88a, Ccdc88b, Ccdc88c, Ccdc9, Ccdc91, Ccdc92, Ccdc97,
Ccer1, Cchcr1, Ccl22, Ccl25, Ccl28, Ccl3, Ccl4, Ccl5, Ccl6, Ccm2, Ccn2, Ccna1, Ccna2, Ccnb1, Ccnc, Ccnd1, Ccnd2, Ccnd3, Ccndbp1, Ccne1, Ccne2, Ccnf, Ccng1, Ccng2, Ccnh,
Ccni, Ccnj, Ccnl1, Ccnl2, Ccno, Ccnt1, Ccnt2, Ccny, Ccnyl1, Ccpg1, Ccr4, Ccr5, Ccr7, Ccr8, Ccrl2, Ccs, Ccsap, Ccser2, Cct3, Cct4, Cct5, Cct6b, Cct7, Cct8, Ccz1,
Cd101, Cd109, Cd14, Cd151, Cd164, Cd164l2, Cd180, Cd1d1, Cd200, Cd200r1l, Cd200r4, Cd207, Cd22, Cd226, Cd247, Cd248, Cd24a, Cd27, Cd274, Cd276, Cd28, Cd2ap, Cd2bp2, Cd300a, Cd300c,
Cd300e, Cd300ld3, Cd300lf, Cd320, Cd36, Cd37, Cd3e, Cd40, Cd44, Cd46, Cd47, Cd5, Cd52, Cd55, Cd59b, Cd5l, Cd6, Cd68, Cd69, Cd70, Cd72, Cd79b, Cd80, Cd81, Cd82,
Cd83, Cd86, Cd8b1, Cd9, Cd93, Cd96, Cd99l2, Cdadc1, Cdan1, Cdc123, Cdc14a, Cdc14b, Cdc16, Cdc20, Cdc20b, Cdc23, Cdc25a, Cdc25b, Cdc25c, Cdc26, Cdc27, Cdc34, Cdc37, Cdc37l1, Cdc40,
Cdc42, Cdc42bpa, Cdc42bpb, Cdc42ep3, Cdc42ep4, Cdc42se1, Cdc42se2, Cdc45, Cdc5l, Cdc6, Cdc7, Cdc73, Cdca2, Cdca3, Cdca4, Cdca7, Cdca7l, Cdca8, Cdh1, Cdh11, Cdh12, Cdh13, Cdh15, Cdh18, Cdh2,
Cdh23, Cdh24, Cdh4, Cdh8, Cdhr4, Cdip1, Cdipt, Cdiptos, Cdk1, Cdk10, Cdk11b, Cdk12, Cdk13, Cdk14, Cdk16, Cdk18, Cdk19, Cdk20, Cdk2ap1, Cdk2ap2, Cdk4, Cdk5, Cdk5r1, Cdk5r2, Cdk5rap1,
Cdk5rap2, Cdk5rap3, Cdk6, Cdk7, Cdk8, Cdk9, Cdkl1, Cdkl2, Cdkl3, Cdkl5, Cdkn1a, Cdkn1b, Cdkn1c, Cdkn2a, Cdkn2aip, Cdkn2b, Cdkn2c, Cdkn2d, Cdnf, Cdon, Cdpf1, Cdr1, Cdr2, Cds1, Cds2,
Cdsn, Cdt1, Cdv3, Cdyl, Cdyl2, Ceacam18, Ceacam2, Cebpb, Cebpd, Cebpg, Cebpz, Cebpzos, Cecr2, Cela1, Celf1, Celf2, Celf5, Celf6, Celsr1, Celsr3, Cemip2, Cenpa, Cenpb, Cenpc1, Cenpe,
Cenpf, Cenpk, Cenpo, Cenpp, Cenps, Cenpt, Cenpu, Cenpv, Cenpw, Cep104, Cep120, Cep128, Cep131, Cep135, Cep162, Cep164, Cep170, Cep19, Cep192, Cep250, Cep295, Cep295nl, Cep350, Cep41, Cep43,
Cep44, Cep57, Cep57l1, Cep63, Cep68, Cep70, Cep83, Cep85, Cep85l, Cep89, Cep95, Cept1, Cer1, Cercam, Cerk, Cerkl, Cers1, Cers2, Cers3, Cers4, Cers5, Cers6, Cert1, Ces1e, Ces1h,
Ces2g, Cetn3, Cetn4, Cfap100, Cfap126, Cfap144, Cfap184, Cfap20, Cfap210, Cfap251, Cfap298, Cfap299, Cfap300, Cfap44, Cfap45, Cfap46, Cfap52, Cfap53, Cfap54, Cfap57, Cfap58, Cfap61, Cfap69, Cfap74, Cfap77,
Cfap97, Cfap97d1, Cfb, Cfdp1, Cfh, Cfl1, Cfl2, Cflar, Cfp, Cgas, Cggbp1, Cgn, Chac1, Chac2, Chadl, Chaf1a, Chaf1b, Champ1, Chchd1, Chchd10, Chchd2l2, Chchd3, Chchd4, Chchd5, Chchd6,
Chchd7, Chd1, Chd1l, Chd2, Chd3, Chd5, Chd6, Chd7, Chd8, Chdh, Chek1, Chek2, Cherp, Chfr, Chgb, Chi3l1, Chia1, Chid1, Chil3, Chil5, Chit1, Chka, Chkb, Chm, Chmp1a,
Chmp1b2, Chmp2a, Chmp2b, Chmp3, Chmp4c, Chmp5, Chmp6, Chmp7, Chn1, Chn2, Chordc1, Chp1, Chp2, Chpf, Chpf2, Chrac1, Chrd, Chrdl2, Chrm3, Chrna10, Chrna7, Chrna9, Chrng, Chst10, Chst11,
Chst12, Chst13, Chst14, Chst15, Chst3, Chst8, Chsy1, Chtf18, Chtf8, Chtop, Chuk, Churc1, Ciao1, Ciao2b, Ciapin1, Ciart, Cib1, Cib4, Cibar1, Cic, Ciita, Cilk1, Cilp2, Cimap2, Cimap3,
Cimip2a, Cimip2b, Cinp, Cip2a, Cipc, Cirbp, Cisd1, Cisd2, Cisd3, Cish, Cit, Cited1, Cited2, Ciz1, Ckap5, Ckmt1, Cks1b, Cks2, Clasp1, Clasp2, Clasrp, Clba1, Clca1, Clca2, Clca3a1,
Clca4b, Clcf1, Clcn2, Clcn3, Clcn5, Clcn6, Clcn7, Cldn10, Cldn12, Cldn15, Cldn23, Cldn3, Cldn4, Cldn5, Cldnd1, Clec10a, Clec12a, Clec16a, Clec1b, Clec2d, Clec2e, Clec2g, Clec2l, Clec4a1, Clec4a3,
Clec4g, Clhc1, Clic1, Clic4, Clint1, Clip1, Clk1, Clk2, Clk4, Clmn, Cln3, Cln5, Cln8, Clns1a, Clock, Clp1, Clpp, Clptm1l, Clpx, Clspn, Clstn1, Clstn3, Clta, Cltb, Cltc,
Cluh, Clvs1, Clvs2, Cmah, Cmc1, Cmc2, Cmc4, Cmip, Cmpk1, Cmpk2, Cmss1, Cmtm4, Cmtm6, Cmtm7, Cmtr1, Cmtr2, Cnbd2, Cnbp, Cndp2, Cnih3, Cnih4, Cnksr3, Cnn2, Cnn3, Cnnm1,
Cnnm2, Cnnm3, Cnot1, Cnot10, Cnot11, Cnot12, Cnot2, Cnot3, Cnot4, Cnot6, Cnot6l, Cnot7, Cnot8, Cnot9, Cnp, Cnppd1, Cnpy2, Cnpy3, Cnpy4, Cnr2, Cnst, Cntd1, Cntf, Cntfr, Cntn2,
Cntnap2, Cntnap5c, Cntrl, Cntrob, Coa3, Coa4, Coa5, Coa6, Coa8, Coasy, Cobll1, Cog1, Cog2, Cog4, Cog5, Cog6, Cog7, Cog8, Coil, Col11a1, Col13a1, Col15a1, Col16a1, Col18a1, Col26a1,
Col27a1, Col2a1, Col4a1, Col4a6, Col5a1, Col6a4, Col9a1, Col9a3, Colgalt1, Colq, Commd1, Commd1b, Commd3, Commd5, Commd6, Commd7, Commd8, Commd9, Comt, Comtd1, Cop1, Copa, Copb2, Cope, Copg1,
Copg2, Coprs, Cops2, Cops3, Cops4, Cops5, Cops6, Cops7a, Cops7b, Cops8, Coq10b, Coq2, Coq3, Coq4, Coq5, Coq6, Coq8a, Coq8b, Coq9, Corin, Coro1a, Coro1b, Coro1c, Coro2a, Coro6,
Coro7, Cox14, Cox15, Cox16, Cox17, Cox18, Cox19, Cox20, Cox4i1, Cox5a, Cox5b-ps, Cox6a1, Cox6b1, Cox7a1, Cox7a2l, Coxfa4, Coxfa4l2, Coxfa4l3, Cp, Cpa2, Cpa5, Cpa6, Cpap, Cpb1, Cpd,
Cpeb1, Cpeb2, Cpeb3, Cpeb4, Cped1, Cplane1, Cpm, Cpn1, Cpne1, Cpne3, Cpne5, Cpne6, Cpne7, Cpox, Cpped1, Cpq, Cpsf1, Cpsf2, Cpsf3, Cpsf4, Cpsf4l, Cpsf6, Cpsf7, Cpt1a, Cpt1b,
Cpt2, Cptp, Cpvl, Cpxm1, Cr1l, Cr2, Crabp2, Cracdl, Cracr2a, Cracr2b, Crat, Crb1, Crb2, Crb3, Crbn, Crcp, Creb1, Creb3, Creb3l2, Creb3l4, Crebl2, Crebrf, Crebzf, Creg1, Creg2,
Creld1, Crem, Crhbp, Crhr2, Crim1, Crip1, Crip2, Cript, Crisp1, Crispld1, Crk, Crkl, Crlf1, Crlf2, Crlf3, Crmp1, Crnkl1, Crocc, Crot, Crtam, Crtap, Crtc1, Crtc2, Crxos, Cry1,
Cry2, Cryba4, Crybb2, Crybb3, Crybg1, Crybg2, Crybg3, Cryl1, Cryz, Cryzl2, Cs, Csad, Csde1, Cse1l, Csf1, Csf2ra, Csf2rb, Csf2rb2, Csf3, Csk, Csmd3, Csn3, Csnk1a1, Csnk1d, Csnk1e,
Csnk1g2, Csnk1g3, Csnk2a1, Csnk2b, Cspp1, Csrnp1, Csrnp2, Csrnp3, Csrp1, Csrp2, Cst12, Cst3, Cst7, Cstb, Cstdc2, Cstdc4, Cstf2, Cstf3, Cstl1, Ctbp1, Ctbp2, Ctbs, Ctc1, Ctcf, Ctdnep1,
Ctdp1, Ctdsp1, Ctdsp2, Ctdspl, Ctdspl2, Cth, Ctif, Ctla4, Ctnna1, Ctnna3, Ctnnal1, Ctnnb1, Ctnnbl1, Ctnnd1, Ctps1, Ctps2, Ctr9, Ctsa, Ctsb, Ctsc, Ctsd, Ctse, Ctsj, Ctsl, Ctso,
Ctsr, Ctss, Ctsw, Ctsz, Cttn, Cttnbp2, Cttnbp2nl, Ctu2, Ctxn1, Ctxn2, Ctxn3, Cuedc1, Cuedc2, Cul1, Cul2, Cul3, Cul4a, Cul4b, Cul5, Cul7, Cul9, Cuta, Cutc, Cux2, Cwc15,
Cwc22, Cwc25, Cwc27, Cwf19l2, Cx3cr1, Cxcl1, Cxcl10, Cxcl11, Cxcl12, Cxcl14, Cxcl17, Cxcl2, Cxcl3, Cxcl5, Cxcr1, Cxcr4, Cxcr5, Cxcr6, Cxxc1, Cxxc4, Cyb561, Cyb561d1, Cyb561d2, Cyb5a, Cyb5b,
Cyb5d1, Cyb5d2, Cyb5r1, Cyb5r4, Cyb5rl, Cyba, Cybc1, Cycs, Cyfip1, Cyhr1, Cyld, Cym, Cyp11a1, Cyp11b2, Cyp1b1, Cyp20a1, Cyp21a1, Cyp26a1, Cyp26c1, Cyp27a1, Cyp27b1, Cyp2ab1, Cyp2c54, Cyp2d12, Cyp2d22,
Cyp2j6, Cyp2u1, Cyp3a57, Cyp46a1, Cyp4b1, Cyp4f13, Cyp4f18, Cyp4v3, Cyp51, Cyren, Cyrib, Cysltr2, Cysrt1, Cystm1, Cyth1, Cyth2, Cyth3, Cyth4, Cytip, D130043K22Rik, D130052B06Rik, D16Ertd472e, D2hgdh, D3Ertd751e, D430019H16Rik,
D5Ertd579e, D630036H23Rik, D630044L22Rik, D630045J12Rik, D7Ertd443e, D8Ertd738e, D930048N14Rik, Daam2, Dab1, Dab2, Dab2ip, Dach2, Dact1, Dact3, Dad1, Dag1, Daglb, Dalrd3, Dand5, Dao, Dap, Dap3, Dapk1, Dapk3, Dapp1,
Dars1, Dars2, Daxx, Dazap1, Dazap2, Dazl, Dbf4, Dbi, Dbil5, Dbn1, Dbndd2, Dbnl, Dbp, Dbr1, Dbt, Dcaf1, Dcaf10, Dcaf11, Dcaf13, Dcaf15, Dcaf17, Dcaf4, Dcaf5, Dcaf6, Dcaf7,
Dcaf8, Dcakd, Dcbld2, Dcdc2a, Dcdc2c, Dck, Dclk1, Dclk2, Dclre1a, Dclre1b, Dclre1c, Dcp1a, Dcp1b, Dcp2, Dcph1, Dcps, Dcst1, Dctd, Dctn1, Dctn3, Dctn4, Dctn5, Dctn6, Dctpp1, Dcun1d1,
Dcun1d3, Dcun1d4, Dcun1d5, Dda1, Ddah2, Ddb1, Ddb2, Ddc, Ddhd1, Ddhd2, Ddi1, Ddi2, Ddias, Ddit3, Ddit4, Ddit4l, Ddn, Ddr1, Ddr2, Ddrgk1, Ddt, Ddx10, Ddx11, Ddx17, Ddx18,
Ddx19b, Ddx20, Ddx21, Ddx23, Ddx24, Ddx25, Ddx27, Ddx31, Ddx39a, Ddx39b, Ddx3x, Ddx4, Ddx41, Ddx42, Ddx46, Ddx47, Ddx49, Ddx50, Ddx51, Ddx52, Ddx54, Ddx55, Ddx56, Ddx6, Ddx60,
Deaf1, Dedd, Dedd2, Def6, Def8, Defb1, Defb19, Defb2, Defb30, Defb42, Defb48, Degs1, Dek, Dele1, Dennd11, Dennd1a, Dennd1b, Dennd1c, Dennd2a, Dennd2b, Dennd2c, Dennd2d, Dennd3, Dennd4a, Dennd4b,
Dennd4c, Dennd5a, Dennd5b, Dennd6a, Dennd6b, Denr, Depdc1a, Depdc1b, Depdc7, Deptor, Dera, Derl1, Derl3, Derpc, Desi1, Desi2, Det1, Deup1, Dexi, Dgat1, Dgat2, Dgcr2, Dgcr6, Dgcr8, Dgka,
Dgkd, Dgke, Dgkg, Dgki, Dgkz, Dglucy, Dguok, Dhcr24, Dhcr7, Dhdds, Dhdh, Dhodh, Dhps, Dhrs1, Dhrs11, Dhrs13, Dhrs3, Dhrs9, Dhtkd1, Dhx15, Dhx16, Dhx29, Dhx30, Dhx32, Dhx33,
Dhx34, Dhx35, Dhx36, Dhx37, Dhx38, Dhx40, Dhx8, Dhx9, Diablo, Diaph1, Diaph2, Dicer1, Dido1, Dimt1, Dio1, Dio2, Dip2a, Dip2b, Dip2c, Dipk1a, Dipk1b, Dipk2a, Dis3l, Dis3l2, Disc1,
Disp1, Disp3, Dixdc1, Dlat, Dld, Dlec1, Dlg1, Dlg3, Dlg4, Dlg5, Dlgap1, Dlgap2, Dlgap3, Dlgap4, Dlgap5, Dlk1, Dlk2, Dll1, Dll3, Dll4, Dlst, Dlx1, Dlx2, Dlx4, Dlx6,
Dmac1, Dmac2, Dmbt1, Dmbx1, Dmc1, Dmpk, Dmrt1, Dmrt3, Dmrta2, Dmtf1, Dmtn, Dmwd, Dmxl1, Dna2, Dnaaf1, Dnaaf10, Dnaaf19, Dnaaf2, Dnaaf5, Dnaaf6, Dnah17, Dnah6, Dnai1, Dnai2, Dnai3,
Dnai4, Dnai7, Dnaja2, Dnaja3, Dnaja4, Dnajb1, Dnajb11, Dnajb12, Dnajb2, Dnajb4, Dnajb5, Dnajb6, Dnajb8, Dnajb9, Dnajc1, Dnajc10, Dnajc11, Dnajc13, Dnajc14, Dnajc16, Dnajc2, Dnajc25, Dnajc27, Dnajc4, Dnajc5,
Dnajc5g, Dnajc6, Dnajc7, Dnajc8, Dnal4, Dnase1, Dnase1l3, Dnase2a, Dnd1, Dnhd1, Dnm1, Dnm1l, Dnm2, Dnm3, Dnmbp, Dnmt1, Dnmt3a, Dnmt3b, Dnmt3l, Dnpep, Dnph1, Dnttip1, Dnttip2, Doc2a, Doc2b,
Dock1, Dock10, Dock11, Dock2, Dock3, Dock4, Dock5, Dock6, Dock7, Dock8, Dock9, Dohh, Dok1, Dok2, Dok3, Dok7, Dolk, Dolpp1, Donson, Dop1a, Dop1b, Dot1l, Dpagt1, Dpcd, Dpep2,
Dpep3, Dpf1, Dpf3, Dph1, Dph2, Dph3, Dph5, Dph6, Dph7, Dpm1, Dpm2, Dpm3, Dpp3, Dpp6, Dpp7, Dpp9, Dpy19l1, Dpy19l3, Dpy19l4, Dpy30, Dpysl2, Dpysl3, Dpysl4, Dpysl5, Dr1,
Dram1, Dram2, Drap1, Drc1, Drc3, Drc4, Drc7, Drc8, Drd1, Drg1, Drg2, Drosha, Dscc1, Dsg1b, Dsg3, Dsn1, Dsp, Dst, Dstn, Dstyk, Dtd1, Dtd2, Dtl, Dtnb, Dtwd1,
Dtwd2, Dtx1, Dtx3, Dtx3l, Dtx4, Dtymk, Duox2, Duoxa1, Duoxa2, Dus1l, Dus2, Dus3l, Dus4l, Dusp1, Dusp10, Dusp11, Dusp12, Dusp13, Dusp14, Dusp16, Dusp18, Dusp19, Dusp2, Dusp22, Dusp26,
Dusp28, Dusp3, Dusp4, Dusp5, Dusp7, Dusp8, Dut, Dux, Dvl1, Dvl2, Dvl3, Dxo, Dydc1, Dym, Dync1h1, Dync1li1, Dync1li2, Dync2h1, Dync2i1, Dynll1, Dynll2, Dynlrb2, Dynlt1, Dynlt2b, Dynlt4,
Dynlt5, Dyrk1a, Dyrk1b, Dyrk2, Dyrk3, Dysf, Dzank1, Dzip1, Dzip1l, Dzip3, E030025P04Rik, E030030I06Rik, E130114P18Rik, E130208F15Rik, E230025N22Rik, E2f1, E2f2, E2f3, E2f4, E2f5, E2f6, E2f7, E2f8, E4f1, Eaf1
